Organism: Rattus norvegicus
Source: Gene Ontology annotations
Aspect: cellular component
Evidence codes: IBA biological aspect of ancestor; IDA direct assay; IEA electronic annotation; ISO sequence orthology; ISS sequence or structural similarity

Genes annotated directly (9):
- Poldip2 (DNA polymerase delta interacting protein 2): is active in, IBA | located in, ISO
- Ssbp1 (single stranded DNA binding protein 1): is active in, IBA | located in, ISS; IEA; ISO
- Tfam: is active in, IBA | located in, ISS; IEA; ISO
- Polq (DNA polymerase theta): is active in, IEA; ISO
- Tefm: is active in, IBA | located in, ISS; IEA; ISO
- Sod2 (superoxide dismutase 2): located in, IDA PMID:19228881
- Atad3a (ATPase family, AAA domain containing 3A): located in, IEA
- Top1mt: is active in, IBA | located in, ISO
- Mpg (N-methylpurine-DNA glycosylase): located in, IEA

Genes annotated directly: located in, IEA; ISO (16):
Clpx, Cps1, Dbt, Ddx28, Dnaja3, Grsf1, Hadhb, Hspa9, Lonp1, Polg2, Polrmt, Prorp, Supv3l1, Tert, Tfb2m, Twnk

Genes annotated directly: located in, ISO (15):
- Atp5f1b (ATP synthase F1 subunit beta)
- Hadha (hydroxyacyl-CoA dehydrogenase trifunctional multienzyme complex subunit alpha)
- Acadvl (acyl-CoA dehydrogenase, very long chain)
- Slc25a5 (solute carrier family 25 member 5)
- Vdac1 (voltage-dependent anion channel 1)
- Tfb1m
- Lrrc59 (leucine rich repeat containing 59)
- Mterf1
- Fastkd5 (FAST kinase domains 5)
- Shmt2 (serine hydroxymethyltransferase 2)
- Vdac2 (voltage-dependent anion channel 2)
- Pif1 (PIF1 5'-to-3' DNA helicase)
- Tufm
- Mtnap1
- Lrpprc (leucine-rich pentatricopeptide repeat containing)

Genes annotated directly: located in, ISS; IEA; ISO (8):
Polg, Trmt10c, Fastkd2, Uqcc2, Elac2, Hsd17b10, Dhx30, Mterf2

GO term: mitochondrial nucleoid
The region of a mitochondrion to which the DNA is confined.
Identifier: GO:0042645
Parent terms: is a nucleoid; is a intracellular membraneless organelle; part of mitochondrial matrix
Child terms with annotated genes: mitochondrial chromosome (2)
